Regulon: TGA4 binding targets
Species: Arabidopsis thaliana
Database: Plant Cistrome DAP-seq (O'Malley et al. 2016)
Family: bZIP
Product: TGACG motif-binding factor 4
GEO sample: GSM1925783
Assay: DAP-seq on PCR-amplified, unmethylated leaf genomic DNA
Peaks: 6139
Target rule: peak summit from 1,000 bp upstream to 200 bp downstream of the gene start

Genes with a peak near their start (2250):
4CL1, 4CL2, A/N-InvA, AACT1, AAE14, AAE16, AAH, AAP7, ABC4, ABCA7, ABCB16, ABCB21, ABCB28, ABCB3, ABCC3, ABCC5, ABCC8, ABCG17, ABCG25, ABCG34, ABCG40, ABCG41, ABCI17, ABCI19, ABCI21,
ABIL1, ABO3, ABO6, ACA2, ACA5, ACA8, ACD2, ACD32.1, ACDO1, ACR11, ACR12, ACR6, ACS11, ACX2, ADK, ADR1-L3, AE7, AER, AGC1.5, AGC2-1, AGL14, AGL30, AGL46, AGL8, AGO1,
AGT2, AGT3, AIG2L, AILP1, AlaAT1, ALDH2C4, ALF4, ALG3, ALKBH2, ALP, ALPHA-VPE, ALS3, AMS, AMSH1, AMT1;5, AMY3, ANK1, ANTR2, AP3, APG5, APG8A, APK1A, APK2B, APR2, APR3,
ARD3, ARGOS, ARI11, ARI15, ARL, ARP8, ARR9, ASD1, ASG3, ASIL2, ASP3, ASY3, AT-HSFA5, AT1G01225, AT1G01910, AT1G02020, AT1G02210, AT1G02660, AT1G02670, AT1G02810, AT1G03140, AT1G03150, AT1G03260, AT1G03270, AT1G03440,
AT1G03520, AT1G03670, AT1G03810, AT1G03940, AT1G04420, AT1G04500, AT1G04501, AT1G04650, AT1G04700, AT1G04910, AT1G05340, AT1G05740, AT1G05785, AT1G05805, AT1G05860, AT1G06000, AT1G06010, AT1G06030, AT1G06070, AT1G06240, AT1G06360, AT1G06860, AT1G07030, AT1G07280, AT1G07870,
AT1G08005, AT1G08670, AT1G09200, AT1G09460, AT1G09660, AT1G09800, AT1G09820, AT1G09920, AT1G10020, AT1G10090, AT1G10150, AT1G10340, AT1G11230, AT1G11300, AT1G11320, AT1G11480, AT1G11880, AT1G12050, AT1G12064, AT1G12423, AT1G12440, AT1G12451, AT1G12600, AT1G12663, AT1G12870,
AT1G13160, AT1G13470, AT1G13640, AT1G14130, AT1G14205, AT1G14310, AT1G14330, AT1G14518, AT1G14686, AT1G15120, AT1G15250, AT1G15260, AT1G15470, AT1G15830, AT1G15970, AT1G16500, AT1G16670, AT1G16790, AT1G16870, AT1G17310, AT1G17330, AT1G17450, AT1G17615, AT1G17850, AT1G17860,
AT1G18130, AT1G18270, AT1G18335, AT1G18486, AT1G18770, AT1G18773, AT1G18871, AT1G19200, AT1G19650, AT1G19680, AT1G19880, AT1G19960, AT1G20490, AT1G20500, AT1G20970, AT1G21326, AT1G21510, AT1G21610, AT1G21670, AT1G21680, AT1G22110, AT1G22600, AT1G22767, AT1G22810, AT1G22830,
AT1G22900, AT1G22910, AT1G23040, AT1G23440, AT1G23700, AT1G23710, AT1G24530, AT1G24580, AT1G25375, AT1G25550, AT1G25570, AT1G26090, AT1G26200, AT1G26400, AT1G26665, AT1G26680, AT1G26740, AT1G26762, AT1G26790, AT1G26799, AT1G26900, AT1G27050, AT1G27060, AT1G27150, AT1G27420,
AT1G27921, AT1G28135, AT1G28720, AT1G29120, AT1G29640, AT1G29870, AT1G30170, AT1G30580, AT1G30630, AT1G30640, AT1G31150, AT1G31720, AT1G31760, AT1G31790, AT1G32172, AT1G32970, AT1G33330, AT1G33430, AT1G33820, AT1G34050, AT1G34340, AT1G34420, AT1G34580, AT1G36095, AT1G36675,
AT1G37000, AT1G42480, AT1G42710, AT1G44000, AT1G44740, AT1G44960, AT1G45150, AT1G46554, AT1G47820, AT1G47970, AT1G48180, AT1G48750, AT1G48820, AT1G48960, AT1G49330, AT1G49850, AT1G50450, AT1G50590, AT1G50732, AT1G50980, AT1G51210, AT1G51355, AT1G51540, AT1G51645, AT1G52325,
AT1G52590, AT1G52600, AT1G52680, AT1G53010, AT1G53025, AT1G53120, AT1G53400, AT1G53550, AT1G53660, AT1G54310, AT1G54355, AT1G54950, AT1G55525, AT1G55590, AT1G55820, AT1G56085, AT1G56145, AT1G56270, AT1G58265, AT1G58310, AT1G59790, AT1G59885, AT1G60080, AT1G60095, AT1G60130,
AT1G60380, AT1G60640, AT1G61200, AT1G61370, AT1G61970, AT1G62181, AT1G62420, AT1G62870, AT1G63240, AT1G63290, AT1G63860, AT1G63880, AT1G64120, AT1G64130, AT1G64255, AT1G64625, AT1G65130, AT1G65140, AT1G65240, AT1G65250, AT1G65270, AT1G65720, AT1G66110, AT1G67105, AT1G67250,
AT1G67540, AT1G67820, AT1G67855, AT1G67875, AT1G68300, AT1G68500, AT1G68526, AT1G68670, AT1G69170, AT1G69485, AT1G69570, AT1G69800, AT1G69890, AT1G70380, AT1G70430, AT1G70740, AT1G71180, AT1G72125, AT1G72230, AT1G72390, AT1G72550, AT1G72800, AT1G72820, AT1G73170, AT1G73180,
AT1G73210, AT1G73390, AT1G73480, AT1G73560, AT1G73570, AT1G73875, AT1G73885, AT1G73980, AT1G74140, AT1G74370, AT1G74830, AT1G75280, AT1G75335, AT1G75730, AT1G75740, AT1G76010, AT1G76020, AT1G76360, AT1G76600, AT1G76800, AT1G77020, AT1G77040, AT1G77220, AT1G77405, AT1G77640,
AT1G77780, AT1G77810, AT1G77932, AT1G78020, AT1G78230, AT1G78410, AT1G78910, AT1G78995, AT1G79160, AT1G79170, AT1G79710, AT1G80530, AT1G80550, AT1G80555, AT1G80580, AT1G80850, AT1G80910, AT2G01010, AT2G01023, AT2G01275, AT2G01422, AT2G01554, AT2G01580, AT2G01630, AT2G01640,
AT2G02410, AT2G02610, AT2G02630, AT2G03300, AT2G03740, AT2G04395, AT2G04900, AT2G05430, AT2G05530, AT2G06500, AT2G08986, AT2G10260, AT2G12461, AT2G12462, AT2G13125, AT2G13272, AT2G14290, AT2G14520, AT2G15320, AT2G15695, AT2G16980, AT2G17150, AT2G17670, AT2G17695, AT2G17710,
AT2G18190, AT2G18193, AT2G18240, AT2G18360, AT2G18370, AT2G18520, AT2G18735, AT2G18876, AT2G19210, AT2G19410, AT2G20250, AT2G20360, AT2G20620, AT2G20670, AT2G20870, AT2G21030, AT2G21040, AT2G21340, AT2G21690, AT2G21700, AT2G21760, AT2G21810, AT2G21960, AT2G22145, AT2G22530,
AT2G22610, AT2G22880, AT2G23067, AT2G23171, AT2G23200, AT2G23790, AT2G23890, AT2G23960, AT2G24140, AT2G24440, AT2G24550, AT2G25260, AT2G25310, AT2G25430, AT2G25460, AT2G25737, AT2G27330, AT2G27340, AT2G27389, AT2G27420, AT2G27480, AT2G27660, AT2G27720, AT2G27800, AT2G28060,
AT2G28200, AT2G28480, AT2G28625, AT2G28720, AT2G28730, AT2G28940, AT2G28990, AT2G29260, AT2G29430, AT2G29590, AT2G29628, AT2G29770, AT2G29780, AT2G29800, AT2G29810, AT2G29820, AT2G29880, AT2G30620, AT2G31432, AT2G31690, AT2G31740, AT2G31945, AT2G32795, AT2G32905, AT2G32910,
AT2G33260, AT2G33490, AT2G33640, AT2G33710, AT2G34340, AT2G34355, AT2G34740, AT2G35310, AT2G35605, AT2G35840, AT2G35880, AT2G36030, AT2G36140, AT2G36145, AT2G36200, AT2G36261, AT2G36300, AT2G36632, AT2G36780, AT2G36950, AT2G37140, AT2G37195, AT2G37240, AT2G37370, AT2G37470,
AT2G37660, AT2G37750, AT2G37810, AT2G37870, AT2G38010, AT2G38510, AT2G38646, AT2G38823, AT2G38840, AT2G38970, AT2G39000, AT2G39170, AT2G39210, AT2G39390, AT2G39400, AT2G39430, AT2G39782, AT2G39865, AT2G39870, AT2G39950, AT2G40350, AT2G40400, AT2G40430, AT2G40480, AT2G40600,
AT2G40780, AT2G41020, AT2G41130, AT2G41190, AT2G41342, AT2G41600, AT2G41610, AT2G41710, AT2G41920, AT2G41945, AT2G41950, AT2G42150, AT2G42365, AT2G42750, AT2G42955, AT2G43018, AT2G43090, AT2G43120, AT2G43240, AT2G43340, AT2G43390, AT2G43480, AT2G44020, AT2G44030, AT2G44065,
AT2G44175, AT2G44300, AT2G44304, AT2G44310, AT2G44410, AT2G44800, AT2G45040, AT2G45406, AT2G45720, AT2G45820, AT2G46160, AT2G46290, AT2G46300, AT2G46360, AT2G46375, AT2G46520, AT2G46535, AT2G46550, AT2G46630, AT2G46787, AT2G46810, AT2G46995, AT2G47010, AT2G47115, AT2G47640,
AT2G47710, AT2G47720, AT2G47740, AT2G48020, AT2G48030, AT2G48130, AT3G01160, AT3G01170, AT3G01329, AT3G01570, AT3G01572, AT3G01850, AT3G01860, AT3G01960, AT3G02120, AT3G02330, AT3G02335, AT3G02340, AT3G02370, AT3G02420, AT3G02430, AT3G02840, AT3G02960, AT3G03080, AT3G03100,
AT3G03180, AT3G03290, AT3G03410, AT3G03420, AT3G03680, AT3G03790, AT3G04130, AT3G04320, AT3G04330, AT3G04650, AT3G04732, AT3G04820, AT3G04830, AT3G04970, AT3G05080, AT3G05155, AT3G05260, AT3G05425, AT3G05430, AT3G05770, AT3G05937, AT3G06070, AT3G06210, AT3G06320, AT3G06480,
AT3G06520, AT3G06590, AT3G06750, AT3G06870, AT3G07150, AT3G07500, AT3G07510, AT3G07540, AT3G07760, AT3G07850, AT3G07860, AT3G08670, AT3G08780, AT3G08790, AT3G09010, AT3G09540, AT3G09550, AT3G09870, AT3G10510, AT3G10750, AT3G11100, AT3G11110, AT3G11385, AT3G11395, AT3G11530,
AT3G11560, AT3G11780, AT3G11800, AT3G11825, AT3G11830, AT3G12130, AT3G12370, AT3G12430, AT3G12440, AT3G12460, AT3G12545, AT3G12870, AT3G13223, AT3G13224, AT3G13227, AT3G13310, AT3G13335, AT3G13340, AT3G13510, AT3G13525, AT3G13930, AT3G14067, AT3G14160, AT3G14380, AT3G14880,
AT3G14910, AT3G15180, AT3G15548, AT3G15550, AT3G15650, AT3G15860, AT3G15870, AT3G15920, AT3G15930, AT3G15940, AT3G16020, AT3G16280, AT3G16310, AT3G16560, AT3G16990, AT3G17152, AT3G17530, AT3G17830, AT3G17940, AT3G17950, AT3G18350, AT3G18560, AT3G18770, AT3G18860, AT3G20010,
AT3G20015, AT3G20340, AT3G20555, AT3G20640, AT3G20690, AT3G20898, AT3G21215, AT3G21460, AT3G21590, AT3G21600, AT3G21650, AT3G21770, AT3G21781, AT3G22235, AT3G22250, AT3G22410, AT3G22440, AT3G22560, AT3G22670, AT3G22690, AT3G22700, AT3G22723, AT3G22770, AT3G22940, AT3G23060,
AT3G23080, AT3G23660, AT3G23700, AT3G24060, AT3G24180, AT3G24230, AT3G24518, AT3G25160, AT3G25233, AT3G25240, AT3G25597, AT3G25727, AT3G26130, AT3G26360, AT3G26470, AT3G26935, AT3G27360, AT3G27400, AT3G27680, AT3G27831, AT3G27884, AT3G28040, AT3G28320, AT3G28330, AT3G28370,
AT3G28430, AT3G28510, AT3G28590, AT3G28900, AT3G29033, AT3G29075, AT3G29230, AT3G29240, AT3G29305, AT3G29310, AT3G29720, AT3G30160, AT3G31910, AT3G42148, AT3G42150, AT3G42160, AT3G43250, AT3G43430, AT3G43431, AT3G43583, AT3G44190, AT3G44428, AT3G44430, AT3G45050, AT3G45530,
AT3G46020, AT3G46170, AT3G46470, AT3G47830, AT3G48237, AT3G48240, AT3G48390, AT3G48480, AT3G49140, AT3G49190, AT3G49790, AT3G49820, AT3G49970, AT3G49980, AT3G50370, AT3G50650, AT3G50651, AT3G50685, AT3G50690, AT3G50845, AT3G50850, AT3G50860, AT3G50910, AT3G51200, AT3G51250,
AT3G51890, AT3G51980, AT3G51990, AT3G52040, AT3G52060, AT3G52070, AT3G52130, AT3G52690, AT3G52760, AT3G53040, AT3G53320, AT3G53330, AT3G53380, AT3G53390, AT3G53400, AT3G53402, AT3G53640, AT3G53650, AT3G54000, AT3G54190, AT3G55140, AT3G55540, AT3G55680, AT3G55690, AT3G56140,
AT3G56390, AT3G56570, AT3G56600, AT3G57020, AT3G57570, AT3G57970, AT3G58140, AT3G58320, AT3G58440, AT3G58450, AT3G58830, AT3G59150, AT3G59270, AT3G59330, AT3G59390, AT3G59580, AT3G59765, AT3G59910, AT3G59940, AT3G60480, AT3G60490, AT3G60510, AT3G60790, AT3G60972, AT3G61260,
AT3G61270, AT3G61670, AT3G61723, AT3G61750, AT3G61755, AT3G61930, AT3G61960, AT3G62360, AT3G62422, AT3G62780, AT3G62860, AT3G62988, AT3G63020, AT3G63233, AT3G63380, AT3G63510, AT4G00085, AT4G00695, AT4G00752, AT4G00905, AT4G01040, AT4G01130, AT4G01140, AT4G01335, AT4G01810,
AT4G01860, AT4G01865, AT4G02320, AT4G02450, AT4G02940, AT4G03010, AT4G03150, AT4G03565, AT4G03610, AT4G04370, AT4G05497, AT4G06701, AT4G07524, AT4G07965, AT4G08039, AT4G08210, AT4G08330, AT4G08550, AT4G08630, AT4G09110, AT4G09150, AT4G09630, AT4G09750, AT4G10500, AT4G10730,
AT4G10940, AT4G11190, AT4G11210, AT4G11320, AT4G11350, AT4G11355, AT4G11990, AT4G12050, AT4G12115, AT4G12370, AT4G12617, AT4G12830, AT4G13010, AT4G13030, AT4G13180, AT4G13490, AT4G13530, AT4G14020, AT4G14100, AT4G14490, AT4G14500, AT4G14600, AT4G14620, AT4G14622, AT4G14720,
AT4G14900, AT4G15010, AT4G15020, AT4G15120, AT4G15620, AT4G15740, AT4G15955, AT4G16140, AT4G16447, AT4G16630, AT4G16745, AT4G16748, AT4G16920, AT4G17200, AT4G17540, AT4G17612, AT4G17900, AT4G18205, AT4G18820, AT4G18920, AT4G18940, AT4G19130, AT4G19140, AT4G19420, AT4G19550,
AT4G19750, AT4G19760, AT4G20080, AT4G20210, AT4G20220, AT4G20230, AT4G20250, AT4G20760, AT4G21240, AT4G21310, AT4G21500, AT4G21926, AT4G22230, AT4G22233, AT4G22285, AT4G22592, AT4G22630, AT4G22820, AT4G22870, AT4G22960, AT4G23103, AT4G23530, AT4G23620, AT4G23880, AT4G23882,
AT4G24100, AT4G24110, AT4G24160, AT4G24530, AT4G24630, AT4G25040, AT4G25170, AT4G25180, AT4G25620, AT4G26095, AT4G26240, AT4G26310, AT4G26410, AT4G26450, AT4G26480, AT4G26630, AT4G26810, AT4G27850, AT4G27900, AT4G27980, AT4G28380, AT4G28790, AT4G28800, AT4G28815, AT4G28890,
AT4G29200, AT4G29260, AT4G29390, AT4G29400, AT4G29560, AT4G29570, AT4G29610, AT4G29640, AT4G29850, AT4G29905, AT4G30060, AT4G30260, AT4G30400, AT4G30490, AT4G30500, AT4G30993, AT4G31330, AT4G31340, AT4G31510, AT4G31695, AT4G32295, AT4G32378, AT4G32380, AT4G32480, AT4G32700,
AT4G32750, AT4G32760, AT4G33040, AT4G33150, AT4G33560, AT4G33625, AT4G33770, AT4G33905, AT4G33980, AT4G34140, AT4G34180, AT4G34630, AT4G34690, AT4G34840, AT4G35080, AT4G35130, AT4G35170, AT4G35360, AT4G35670, AT4G35720, AT4G35980, AT4G36515, AT4G36550, AT4G36600, AT4G36790,
AT4G36820, AT4G36850, AT4G37480, AT4G37895, AT4G37920, AT4G38280, AT4G38310, AT4G38401, AT4G38405, AT4G38410, AT4G38480, AT4G38810, AT4G39050, AT4G39420, AT4G39570, AT4G39690, AT5G01030, AT5G01070, AT5G01542, AT5G01760, AT5G01880, AT5G02000, AT5G02025, AT5G02090, AT5G02220,
AT5G02570, AT5G02580, AT5G02615, AT5G02860, AT5G03010, AT5G03050, AT5G03100, AT5G03310, AT5G03350, AT5G03400, AT5G03406, AT5G03820, AT5G03830, AT5G03905, AT5G03980, AT5G04020, AT5G04270, AT5G04347, AT5G04500, AT5G04730, AT5G04750, AT5G05220, AT5G05250, AT5G05300, AT5G05310,
AT5G05400, AT5G05550, AT5G06220, AT5G07090, AT5G07170, AT5G07600, AT5G07860, AT5G07870, AT5G07940, AT5G09443, AT5G09560, AT5G09800, AT5G09820, AT5G09840, AT5G10340, AT5G10980, AT5G11280, AT5G11700, AT5G11870, AT5G11930, AT5G11980, AT5G11990, AT5G13500, AT5G13760, AT5G13900,
AT5G14080, AT5G14120, AT5G14390, AT5G14470, AT5G14530, AT5G14580, AT5G14980, AT5G14990, AT5G15030, AT5G15120, AT5G15175, AT5G15220, AT5G15500, AT5G15510, AT5G16110, AT5G16140, AT5G16375, AT5G16740, AT5G16980, AT5G17000, AT5G17073, AT5G17090, AT5G17100, AT5G17250, AT5G17750,
AT5G18065, AT5G18190, AT5G18200, AT5G18320, AT5G18340, AT5G18450, AT5G18740, AT5G18790, AT5G18850, AT5G18950, AT5G18980, AT5G19240, AT5G19390, AT5G19570, AT5G19729, AT5G20580, AT5G21125, AT5G22070, AT5G22140, AT5G22150, AT5G22190, AT5G22210, AT5G22430, AT5G22450, AT5G22460,
AT5G22490, AT5G22560, AT5G22794, AT5G23180, AT5G23280, AT5G23405, AT5G23640, AT5G23650, AT5G23890, AT5G24060, AT5G24206, AT5G24460, AT5G24480, AT5G24490, AT5G24580, AT5G24810, AT5G24820, AT5G24940, AT5G25070, AT5G25080, AT5G25840, AT5G25930, AT5G26060, AT5G26070, AT5G26110,
AT5G27760, AT5G28060, AT5G28821, AT5G32440, AT5G34871, AT5G35290, AT5G35526, AT5G35690, AT5G35695, AT5G35735, AT5G35910, AT5G37380, AT5G37690, AT5G37980, AT5G38000, AT5G38200, AT5G38460, AT5G38500, AT5G39120, AT5G39250, AT5G39350, AT5G39450, AT5G39730, AT5G39770, AT5G39970,
AT5G40290, AT5G40660, AT5G40670, AT5G40945, AT5G41050, AT5G41060, AT5G41850, AT5G41860, AT5G41890, AT5G42500, AT5G42510, AT5G42570, AT5G42680, AT5G42895, AT5G43020, AT5G43211, AT5G43540, AT5G43550, AT5G44060, AT5G44375, AT5G44400, AT5G44410, AT5G44440, AT5G44568, AT5G44569,
AT5G44760, AT5G44860, AT5G45180, AT5G45200, AT5G45630, AT5G45660, AT5G45690, AT5G45700, AT5G45740, AT5G45745, AT5G45790, AT5G45840, AT5G46020, AT5G46295, AT5G46380, AT5G46390, AT5G46595, AT5G46915, AT5G46920, AT5G46970, AT5G47180, AT5G47190, AT5G47290, AT5G47300, AT5G47590,
AT5G48240, AT5G48690, AT5G49525, AT5G49540, AT5G49555, AT5G49560, AT5G49860, AT5G49990, AT5G50370, AT5G50460, AT5G51110, AT5G51280, AT5G51310, AT5G51830, AT5G52220, AT5G52430, AT5G52547, AT5G52750, AT5G52950, AT5G52960, AT5G53440, AT5G53490, AT5G53600, AT5G53750, AT5G54365,
AT5G54370, AT5G54540, AT5G54760, AT5G54865, AT5G54870, AT5G54980, AT5G55040, AT5G55045, AT5G55570, AT5G55855, AT5G55950, AT5G56120, AT5G56190, AT5G56800, AT5G57100, AT5G57567, AT5G57650, AT5G57655, AT5G58400, AT5G58620, AT5G58800, AT5G58840, AT5G59230, AT5G59740, AT5G59770,
AT5G59990, AT5G60250, AT5G60400, AT5G61190, AT5G61820, AT5G61830, AT5G62110, AT5G62420, AT5G62580, AT5G62620, AT5G62760, AT5G62770, AT5G62820, AT5G63080, AT5G63085, AT5G63190, AT5G63290, AT5G63300, AT5G64170, AT5G64180, AT5G64230, AT5G64480, AT5G64490, AT5G64500, AT5G64550,
AT5G64552, AT5G64650, AT5G64816, AT5G64850, AT5G64910, AT5G64970, AT5G64980, AT5G65120, AT5G65130, AT5G65260, AT5G65370, AT5G65533, AT5G65535, AT5G65540, AT5G65925, AT5G66050, AT5G66270, AT5G66330, AT5G66340, AT5G66470, AT5G66480, AT5G66740, AT5G66770, AT5G66780, AT5G66790,
AT5G66910, AT5G67010, AT5G67020, AT5G67120, AT5G67130, AT5G67200, AT5G67220, AT5G67410, ATAF1, ATAF2, AtATG18a, ATATH8, ATB' BETA, ATG8B, ATG8E, ATG8G, ATHAL3B, ATK3, ATL5, ATLP-1, ATP3, ATRER1A, ATS1, ATS3, AtS40-3,
ATS9, ATSDI1, ATSYTF, ATZW10, AUG1, B70, BAK1, BAM4, BAP2, BBD1, BBX27, BBX28, BEE2, BGAL7, BGLU25, BGLU4, BGLU43, BGLU44, bHLH071, BMY3, BOR4, BPC3, BPM1, BRU6, BRXL1,
BRXL4, BSK11, BT2, BXL3, BZIP27, BZIP49, bZIP52, BZIP53, c-NAD-MDH1, CAF1b, CALS1, CAM3, CAT2, CBF4, CBL1, CBR, CCB3, CCOAMT, CCP1, CCP2, CCR1, CCT2, CDC27a, CDF2, CDF3,
CDSP32, CDT1B, CEJ1, CER1, CIB22, CID6, CIPK12, CIPK15, CIPK16, CIPK25, CKS, CKX5, CKX7, CLE27, CLE3, CLH1, CLPR4, CLT1, CLT2, CMPG2, CNGC3, CNX1, CNX3, CNX7, COR27,
COR314-TM2, CORI3, CP1, CPD, CPFTSY, CPI1, CPISCA, CPK15, CPK30, CPK5, CPL3, CPL5, CRK2, CRK27, CRK3, CRK36, CRR22, CRR3, CRT1a, CRT1b, CRY3, CS26, CSLA11, CSLC6, CSLE1,
CSLG3, CSP3, CTF7, CWINV5, CXIP4, CYCD1;1, CYCT1;2, CYP702A2, CYP704B1, CYP705A20, CYP705A5, CYP709B2, CYP712A1, CYP71A13, CYP71B24, CYP71B3, CYP72A13, CYP72A15, CYP76C1, CYP81D11, CYP86C4, CYP89A3, CYP89A5, CYP89A6, CYP96A5,
CYP97A3, DAA1, DAL1, DCL2, DEAR2, DELTA-VPE, DER1, DET1, DET3, DGD1, DGK2, DGK3, DHAR2, DHDPS1, DJ1A, DJ1B, DMP7, DMR6, DMS11, DOF4.7, DOGT1, DREB2A, DREB2C, DRT112, DSPTP1,
DUF6, DVL21, DWA3, EBF1, EC1.2, ECA4, ECP63, EDA31, EDA4, EDA8, EDA9, EDR2, EIF3K, EIF4A-2, EIF4A1, eIF4E3, ELF4-L4, emb1441, EMB2271, emb2386, EMB269, EMB2766, EMB2771, EMB3120, EME1B,
EMS1, ENDO5, ENODL7, ENODL8, EPC1, ER, ERD2, ERF-1, ERF10, ERF12, ERF15, ERF2, ESL1, ETFQO, ETP1, ETR1, EX1, EXL3, EXLA2, EXO70H3, EXO84B, FACE2, FAD6, FBS1, FDM2,
FEY, FH6, FHY1, FIM1, FIP2, FKD1, FKF1, FLC, FLP1, FMO, FNR2, FOLB2, FRD3, FRL2, FRS12, FRS3, FUC95A, FUT3, FUT4, FZL, GALS2, GALS3, GAMMA-H2AX, GAMT1, GAMT2,
GAPA-2, GAPCP-1, GATA10, GATA15, GATA19, GATA27, GBF2, GBF3, GDI2, GDPD2, GEA6, GGH3, GGT4, GH3.3, GH3.4, GH3.9, GH9A1, GH9B14, GH9B16, GI, GIP1, GLR1.3, GLR2.2, GLR2.4, GLYI4,
GMI1, GolS1, GolS10, GolS5, GolS6, GPAT2, GPP1, GPX6, GRI, GRP19, GRP2, GRP3S, GRX480, GRXS13, GS1, GSA2, GSTF8, GSTL1, GSTU1, GSTU19, GSTU2, GSTU21, GSTU22, GSTU24, GSTU25,
GSTU7, GTL1, GulLO3, HAC2, HAE, HAI1, HAI2, HAOX2, HB-3, HB-7, HB28, HB32, HCEF1, HCF109, HCF152, HCF244, HD2B, HDA9, HDG12, HDG3, HEB1, hemb2, HEME2, HFR1, HGO,
HHP5, HISN5B, HIT3, HON4, HON5, HPR, HSA32, HSFA3, HSI2, HSL1, HST, HTB11, HTB9, HUA1, HUA2, HUB2, HVT1, HWI1, HYR1, IAA16, IBR10, IDH-V, IGMT5, IKU1, IMD2,
INDH, IQD13, IQD22, IQD5, IRX14-L, ISU1, ITPK1, IWS1, JAC1, JAZ3, KAI2, KCO1, KCO2, KICP-02, KINESIN-12B, KNAT4, KNATM, KRP6, KUP3, LAC13, LACS7, LACS9, LBD1, LBD11, LBD18,
LBD20, LBD31, LBD37, LBD39, LCB1, LCR12, LCV2, LDOX, LEA, LEA7, LHB1B1, LHB1B2, LHCB2.3, LHCB6, LHT7, LHY, LOG5, LPA1, LPA3, LPAT5, LSU3, LTO1, LUG, LURP1, LYK4,
MAC5A, MAC5B, MAML-4, MAN7, MAP70-2, MAPKKK17, MAPKKK18, MAPKKK6, MAPKKK7, MAX2, MBD4, MBD7, MC4, MCCA, MEE15, MEE18, MEE3, MEE62, MEE65, MEF18, MEF20, MFP2, MGH3, MGT1, MGT7,
MIOX1, MIPS1, MIR158a, MIR158b, MIR159a, MIR164c, MIR165a, MIR172b, MIR391, MIR404, MIR405a, MIR416, MIR419, MIR420, MKK10, MLO11, MLP165, MMZ2, MNS2, MPK15, MPK20, MPK3, MRE11, MRL1, MRL7,
MRPL11, MS5, MT1B, MTA, MUR1, MUR3, MYB105, MYB12, MYB22, MYB30, MYB3R-3, MYB3R2, MYB43, MYB4R1, MYB5, MYB61, NAC004, NAC006, NAC012, NAC014, NAC032, NAC047, NAC076, NAC083, NAC089,
NAC102, NADK1, NAGK, NAS2, NAT12, NCBP, NdhO, NDT1, NDT2, NF-YA1, NF-YA7, NF-YB11, NF-YB5, NF-YC9, NHX3, NIMIN-2, NIMIN-3, NIMIN1, NIP1;2, NIP2, NOXY38, NPG1, NPL41, NPR3, NPR4,
NPY3, NRP2, NRPD2A, NRT2:1, NTF2A, NTL8, NUDT10, NUDT12, NUDT2, NUDT22, NUDT3, OBP3, OFP7, OPR1, OPR2, ORG1, ORP1C, OTLD1, OTP81, OTP87, OVA5, p24beta2, P40, P5CS1, PA200,
PABN1, PAL3, PANC, PANK1, PAO2, PAP24, PAP29, PATL1, PBA1, PC1, PCAP1, PCC1, PCME, PDE340, PDIL2-2, PDR2, PDV2, PEN3, PEP7, PERK14, PETE1, PEX12, PFD6, PFI, PGLCT,
PGR5-LIKE A, PHT1;3, PHYLLO, PI4K GAMMA 7, PID, PIN4, PIN5, PIN7, PIP5K6, PIRL6, PLAT2, PLL5, PLPB, Plsp2A, PMDH1, PMEPCRF, PNC2, PnsB1, POM1, POP2, PP2-A13, PP2-A15, PP2-A8, PP5.2, PPa2,
PPC1, PR1, PRA1.A3, PRA1.E, PRN, PRPL28, PRR1, PRR3, PRR5, PRR9, PRS, PSAE-1, PSAE-2, PSAN, PSB28, PSBO2, PSI-P, PSRP3/1, PSY1, PTAC16, PTAC3, PUB29, PUB9, PUM18, PUM19,
PUM22, PUP10, PUP11, PUR5, PYE, PYL7, PYRB, QWRF2, RAB1A, RAB1C, RAB28, RABA1c, RABA4a, RAC2, RAD9, RALFL32, RANBP1, RAS1, RCA, RCI3, RDM1, RDR1, REN1, REV3, RFL1,
RFNR2, RH1, RHA1B, RIBA2, RIBA3, RIPK, RKP, RLK, RLP1, RLP26, RLP57, RMA2, RNS2, ROH1, ROP9, ROPGEF6, ROPGEF7, RPA2, RPA70C, RPB5E, RPC14, RPD1, RPF3, RPL10B, RPL27,
RPS15AD, RPS2, RSW10, RTFL6, RTM2, RVE1, RVE2, SAD2, SAH7, SAR1B, SCP2, scpl1, scpl29, SCPL34, SCPL45, SCRL1, SCRL7, SDC, SDG14, SDIR1, SDR3, SEC22, SEN1, SEN2, SERAT2;1,
SERPIN1, SESA2, SESA3, SESA5, SETH1, SEX4, SFH12, SHL1, SIB1, SIB2, SIG4, SIP1, SIRANBP, SIZ1, SKIP5, SKIP6, SLD1, SMB, SMO1-2, SNOR37-2, SNX2b, SPA1, SPHK1, SPHK2, SPK1,
SPPA, SPPL2, SPS2F, SPT42, SPY, SQE6, SQP1, SQS1, SRF2, SRF3, SRG3, SRPK4, SSI2, SSP5, ST2B, STM, STO, STP14, STR18, STV1, STY17, STY8, SULTR3;1, SUO, SUR1,
SWEET7, SWEETIE, SYP121, SYP61, TAC1, TADA, TAF14, TAR1, TAS1A, TAS1B, TAS3, TBL22, TBL27, TBL36, TBL42, TBL9, TBP1, TBP2, TCH2, TCP15, TET14, TET3, TGA7, TGG1, THA1,
THA2, THH1, THIC, TIC21, Tic22-III, TIL2, TIM10, TIM17-1, TIN1, TIR1, TOC1, TOC132, TOZ, TPK4, TPPG, TPR2, TPR6, TPS1, TRFL3, TRFL5, TRFL8, TRM17, TRM34, TROL, TRS120,
TRX-M4, TRY, TSF, TSO1, TTA2, TTL, TTL4, U3D, U60.1F, UBC18, UBC32, UBP1A, UBP24, UCP3, UGE1, UGLYAH, UGT72B3, UGT73B1, UGT73B3, UGT73B4, UGT73B5, UGT73D1, UGT75B1, UGT76B1, UGT88A1,
ULP1D, UMAMIT10, UMAMIT19, UMAMIT20, UMAMIT3, UMAMIT32, UMAMIT34, UMAMIT36, UNE11, UNE18, UNE5, UPL7, URE, URH1, UVH3, UVR3, VAB1, VCS, VHP2;2, VIT1, WAKL2, WAKL4, WAVH2, WNK6, WOX4,
WOX5, WR3, WRKY46, WRKY51, WRKY54, WRKY62, WRKY67, WRKY70, WRKY75, XCT, XERO1, XRCC2, XRCC4, XTH6, Y14, YCF37, YLS7, YSL5, YUC8, ZIF1, ZIGA4, ZIP4, ZIP6, ZIP7, ZYP1b
